Set: H3K4me1_Fetal Brain (part 2 of 2)
Species: Homo sapiens
Database: Harmonizome dataset Roadmap Epigenomics Histone Modification Site Profiles
Set type: histone modification site profile
Association: gene-histone modification site profile associations by modification of histone near gene in cell or tissue
Measurement: histone DNA-binding by ChIP-seq

Genes, continued:
MIR4322 MIR4323 MIR4426 MIR4434 MIR4472-1 MIR4478 MIR4479 MIR4482 MIR4486 MIR4519 MIR4530 MIR4536-1 MIR4634 MIR4646 MIR4658 MIR4676 MIR4707 MIR4779 MIR4783 MIR4787 MIR4798 MIR532 MIR545 MIR551B MIR574
MIR575 MIR589 MIR618 MIR636 MIR638 MIR650 MIR760 MIR874 MIR93 MIR99A MIS12 MIS18A MITD1 MITF MIX23 MIXL1 MKLN1 MKRN2 MLLT11 MLPH MMAA MMAB MMACHC MME MMGT1
MMP25 MND1 MNS1 MOAP1 MOB3B MOCOS MOCS2 MOCS3 MOGAT1 MORN1 MORN2 MOS MOSMO MOXD1 MPC2 MPHOSPH10 MPI MPP2 MPPE1 MPST MPV17 MPZL3 MRAP2 MRE11 MREG
MRM2 MRM3 MRPL12 MRPL21 MRPL27 MRPL28 MRPL30 MRPL32 MRPL34 MRPL36 MRPL38 MRPL4 MRPL43 MRPL46 MRPL52 MRPL57 MRPL58 MRPL9 MRPS18A MRPS18C MRPS23 MRPS24 MRPS26 MRPS27 MRPS33
MRRF MRTO4 MS4A10 MSH3 MSRA MST1 MST1R MSX2P1 MT1A MT1E MT1F MT1JP MT1M MT1X MT2A MT3 MTA2 MTCP1 MTERF3 MTFP1 MTFR2 MTHFR MTHFS MTHFSD MTIF2
MTMR11 MTMR9 MTNAP1 MTNR1B MTREX MTRF1 MTRF1L MTRFR MTRR MTTP MTUS1 MTX1 MVK MX1 MXD1 MXD3 MYADM MYBBP1A MYBL1 MYCBP MYCBPAP MYCN MYDGF MYH14 MYH7B
MYL12A MYL12B MYL9 MYMK MYO16 MYO19 MYO1D MYO1E MYO5C MYPOP MYRF MYRIP MYZAP MZT1 MZT2A N4BP2 NAA15 NAA38 NAA50 NAA60 NAA80 NAALAD2 NAB2 NACAD NADK
NADSYN1 NAGPA NAGS NANP NANS NAP1L2 NAPRT NAXE NBAS NBL1 NBPF1 NBR2 NCAPH NCAPH2 NCBP2 NCK1 NCOA1 NCSTN NDC80 NDST1 NDUFA11 NDUFA2 NDUFA6 NDUFA7 NDUFAF2
NDUFAF5 NDUFAF6 NDUFAF8 NDUFB3 NDUFC1 NDUFS7 NDUFS8 NEAT1 NEBL NECAB2 NEFH NEGR1 NEIL1 NEIL3 NEK10 NEK5 NEK9 NEMP2 NEO1 NEU1 NEUROD6 NEUROG2 NEXN NFE2L3 NFIB
NFKBIZ NFS1 NGDN NGF NGLY1 NHLRC1 NHLRC3 NHSL2 NHSL3 NICN1 NICOL1 NID1 NIF3L1 NIFK NINJ1 NINJ2 NIPAL1 NIT1 NIT2 NKIRAS1 NKIRAS2 NKX2-3 NKX3-2 NKX6-1 NKX6-2
NLN NMB NME6 NME7 NME9 NMNAT1 NMRK1 NMU NOC4L NOD1 NOL8 NOM1 NONO NOP14 NOP14-AS1 NOP16 NOP2 NOS1 NPAS2 NPAT NPBWR1 NPC2 NPDC1 NPHP3 NPHP3-ACAD11
NPHP3-AS1 NPL NPM3 NPPA NPPB NPPC NPR1 NPRL3 NPY2R NR1H3 NR2F6 NRG2 NRGN NRIP2 NRIP3 NRK NRN1L NRROS NRSN2 NSL1 NSMCE1 NSUN2 NSUN3 NSUN5 NT5C1A
NT5E NTAQ1 NTF3 NTHL1 NTMT2 NUBP1 NUBP2 NUCB1 NUDCD1 NUDT1 NUDT16 NUDT16L1 NUDT16L2P NUDT2 NUDT5 NUDT7 NUFIP1 NUMBL NUP37 NUP85 NUP88 NUP93 NWD2 NXF1 NXNL2
NXPH2 NXPH3 OAF OAZ3 OBSL1 ODAD4 OFD1 OLFML3 OLIG2 OLMALINC OMG OPA3 OPN3 OPRK1 OPRM1 OPTC OR5A2 OR8D4 ORAI2 ORC2 ORC3 ORMDL1 OSBPL1A OSBPL3 OSGIN2
OSMR OSTF1 OSTM1 OTP OTX1 OVCA2 OVOL2 OXGR1 OXNAD1 OXR1 OXSM P2RX4 P2RX5 P2RX5-TAX1BP3 P2RY1 P2RY2 P3H1 PAAF1 PABIR1 PABPC1L PACS1 PACSIN1 PACSIN3 PAF1 PAFAH2
PAICS PAK1IP1 PAK6-AS1 PALB2 PALM2AKAP2 PALS1 PAM PAN2 PAN3 PAN3-AS1 PAPSS2 PAQR5 PAQR6 PARD3B PARD6A PARD6B PARP14 PARP6 PARP9 PARS2 PART1 PASK PATJ PATL1 PAX9
PAXBP1 PBDC1 PBK PBX2 PBX3 PC PCDH20 PCDHAC1 PCDHGC4 PCNT PCP4 PCP4L1 PCSK1 PCSK4 PCSK7 PCYT2 PDCD11 PDCD2 PDCD6IP PDCL3 PDE1B PDE1C PDE3A PDE4B PDE4D
PDE5A PDGFA PDGFD PDGFRA PDGFRL PDHB PDHX PDK4 PDLIM1 PDLIM3 PDLIM5 PDLIM7 PDSS2 PDX1 PDYN PDZD11 PDZD2 PDZRN3 PEBP1 PELO PENK PEPD PER2 PER3 PES1
PET100 PEX10 PEX11G PEX14 PEX16 PEX26 PEX39 PEX5 PFDN2 PFKL PFN1 PFN4 PGAM1 PGAM2 PGAM5 PGAP3 PGBD2 PGBD4 PGCKA1 PGD PGGHG PGLS PGM1 PGM2 PGM3
PGM5P2 PHB1 PHB2 PHC1 PHF19 PHF8 PHKG1 PHLDA2 PHLDA3 PHLDB1 PHOSPHO1 PHOSPHO2 PHOSPHO2-KLHL23 PHTF2 PHYHD1 PI4KA PIAS3 PIAS4 PICK1 PIEZO1 PIEZO2 PIF1 PIGA PIGB PIGF
PIGK PIGP PIGS PIGW PIGX PIH1D1 PIK3AP1 PIK3CG PIKFYVE PIM2 PIMREG PIP5K1B PITHD1 PITPNA PITPNB PITPNM1 PITX1 PKHD1L1 PKM PKMYT1 PKP1 PKP2 PLA2G12A PLA2G1B PLA2G3
PLA2G4C PLAAT3 PLAAT4 PLAAT5 PLAGL1 PLAT PLAU PLBD1 PLCD3 PLCG2 PLCXD1 PLCXD3 PLD1 PLD2 PLD5 PLEK2 PLEKHA1 PLEKHA3 PLEKHA7 PLEKHA8 PLEKHG1 PLEKHG3 PLEKHG5 PLEKHG6 PLEKHH1
PLEKHM3 PLIN2 PLIN5 PLK4 PLLP PLOD1 PLOD2 PLOD3 PLPP2 PLPPR4 PLPPR5 PLS1 PLSCR1 PLSCR4 PLXDC1 PLXDC2 PM20D1 PM20D2 PMAIP1 PMEL PMM2 PNKD PNMT PNPLA3 PNPLA7
PNPO PNPT1 POC1A POC5 PODNL1 POFUT3 POGLUT3 POLA2 POLD1 POLD3 POLE2 POLH POLL POLR1A POLR1C POLR1G POLR1H POLR2D POLR2F POLR2H POLR2L POLR3C POLR3D POLR3K POM121L2
POMC POMK POMP PON2 POP1 POP4 POPDC3 POT1 POU2F2 POU3F1 POU4F2 POU4F3 POU6F1 PP12613 PPAN PPAN-P2RY11 PPARG PPARGC1A PPCS PPDPF PPFIBP2 PPIB PPIC PPIL3 PPL
PPM1E PPM1H PPM1J PPME1 PPP1R13L PPP1R17 PPP1R21 PPP1R7 PPP1R9A PPP2R2C PPP4R1L PPP4R4 PRC1 PRCP PRDM1 PRDM14 PRDM5 PRDM6 PRDX5 PRDX6 PRELID1 PRICKLE3 PRIMA1 PRKAB2 PRKACA
PRKAG1 PRKAG2 PRKAR1B PRKCG PRKCH PRKCQ PRKCSH PRKDC PRKG2 PRKN PRMT9 PRO0611 PROK2 PROKR1 PROKR2 PRORP PROSER1 PROSER2 PROSER3 PRP4K PRPF31 PRPF40B PRPF6 PRPH PRPS1
PRR13 PRR19 PRR5 PRR5-ARHGAP8 PRRC2B PRRG4 PRRT1 PRRT4 PRRX1 PRSS12 PRSS33 PRSS35 PRTG PRUNE1 PRUNE2 PRX PRXL2A PRXL2B PSAT1 PSD PSMA2 PSMB4 PSMB8 PSMC3IP PSMC4
PSMD13 PSMD3 PSMD5 PSME1 PSMG1 PSMG3 PSPC1 PSPH PSRC1 PSTPIP1 PSTPIP2 PTCD1 PTCD2 PTCD3 PTER PTGER2 PTGES PTGR2 PTGS2 PTHLH PTOV1 PTPA PTPDC1 PTPN3 PTPRE
PTPRVP PUDP PUS1 PUS10 PUS7L PVALEF PWWP2B PXMP4 PYCARD PYY QARS QNG1 QPCT QPCTL QRSL1 QTGAL RAB11FIP4 RAB13 RAB1B RAB20 RAB22A RAB26 RAB27B RAB2B RAB31
RAB32 RAB35 RAB36 RAB38 RAB3A RAB40B RAB40C RAB4B RAB4B-EGLN2 RAB6A RABEPK RABGGTA RAD1 RAD17 RAD21L1 RAD51AP1 RAD51AP2 RAD51D RAD54L RALYL RAMAC RAMP1 RAMP2 RAMP3 RANBP3L
RAPGEF2 RAPGEFL1 RARS1 RARS2 RASGRF2 RASGRP2 RASL10B RASL11A RASSF3 RASSF6 RAVER1 RAX RB1CC1 RBBP4 RBIS RBKS RBL1 RBM11 RBM20 RBM24 RBM33 RBM42 RBM43 RBM47 RBM8A
RBMS1 RBMS2 RBMS3 RBP4 RBP7 RBPMS RCC1L RCE1 RCHY1 RCN1 RCSD1 RDM1 RECQL5 REEP2 REEP3 RELL2 REPIN1 RER1 RERG RET RETREG1 RETREG2 REXO4 RFC2 RFC3
RFC5 RFNG RFPL2 RFWD3 RFX2 RFX6 RFXANK RGL2 RGN RGPD5 RGPD8 RGR RGS10 RGS21 RHBDD1 RHBG RHEBL1 RHOB RHOJ RHOT2 RIBC2 RIC1 RIC8A RIDA RILP
RIMS2 RIMS3 RIN1 RIN2 RIN3 RIOK2 RIPK2 RIPPLY2 RIPPLY3 RIT1 RIT2 RNASE4 RNASEH1 RNASEL RNASET2 RNF123 RNF130 RNF135 RNF141 RNF144B RNF145 RNF157 RNF166 RNF167 RNF214
RNF25 RNF32 RNF32-DT RNF41 RNF5P1 RNLS RNPEPL1 RNPS1 RNU4ATAC ROBO4 ROM1 ROMO1 ROPN1L ROR2 RORA RP1L1 RPA1 RPAIN RPAP1 RPAP2 RPAP3 RPF2 RPL15 RPL18A RPL21
RPL21P28 RPL22L1 RPL23A RPL23AP53 RPL26L1 RPL27 RPL39L RPL4 RPL7L1 RPP25 RPP38-DT RPP40 RPPH1 RPS21 RPS26 RPS27L RPS6KA4 RPS6KB1 RPS6KL1 RPSA2 RPSAP52 RPUSD1 RPUSD4 RRAGC RRM2
RRN3 RRP1B RRP8 RSL1D1 RSPH1 RSPH3 RSPH4A RSPO1 RSPO3 RSPO4 RSRC2 RTKN RTL10 RTL4 RTN4IP1 RTN4RL1 RTN4RL2 RTP1 RUNDC3A RUSC1-AS1 RUSC2 RUSF1 RUVBL1 RXFP1 S100A10
S100A11 S100B SACK1B SACK1F SALL2 SAMD12-AS1 SAMD14 SAMD4A SANBR SAP130 SAP30BP SARM1 SARS2 SASH1 SASS6 SAV1 SAXO6 SCAF1 SCAF11 SCAND1 SCARF2 SCARNA13 SCARNA17 SCARNA9 SCARNA9L
SCG2 SCGB3A1 SCGN SCIN SCLY SCML4 SCN1B SCN2B SCN4B SCN5A SCNM1 SCNN1B SCO1 SCPEP1 SCRIB SCRN2 SCTR SCUBE2 SCUBE3 SCYL3 SDC4 SDCBP SDE2 SDF2L1 SDF4
SDHA SDHAF3 SDHAF4 SDHAP2 SDHAP3 SDHD SDS SEC22A SEC23IP SEC24A SECTM1 SELENBP1 SELENOT SELENOW SEMA3B SEMA4A SEMA4B SEMA5A SENP2 SENP3 SENP3-EIF4A1 SEPSECS SEPT5-GP1BB SEPTIN9 SERF2
SERGEF SERHL SERHL2 SERP1 SERPINB8 SERPINE1 SET SETD1A SF3B6 SFI1 SFRP2 SFT2D3 SFTA1P SFXN2 SGO1 SGSM2 SGTA SGTB SH2B3 SH2D4A SH3BGR SH3PXD2A SHANK3 SHCBP1 SHE
SHFL SHISA2 SHISA3 SHISA5 SHISAL2A SHMT1 SHMT2 SHROOM2 SHROOM3 SIDT2 SIK1 SIK2 SIL1 SIM2 SIN3A SIPA1 SIRAL1 SIRT3 SIRT5 SIRT6 SIRT7 SIVA1 SIX1 SIX2 SIX5
SKA1 SKA3 SKAP1 SKAP2 SLAIN1 SLC10A2 SLC10A4 SLC10A7 SLC12A7 SLC12A9 SLC15A1 SLC16A1 SLC16A11 SLC16A12 SLC16A4 SLC16A6 SLC16A8 SLC17A5 SLC18A2 SLC19A3 SLC19A4P SLC1A3 SLC20A2 SLC22A17 SLC24A3
SLC24A4 SLC25A10 SLC25A11 SLC25A14 SLC25A15 SLC25A16 SLC25A18 SLC25A19 SLC25A21 SLC25A23 SLC25A27 SLC25A32 SLC25A35 SLC25A37 SLC25A39 SLC25A40 SLC25A43 SLC25A46 SLC25A5-AS1 SLC25A51 SLC25A6 SLC26A2 SLC26A4 SLC26A5 SLC26A8
SLC27A4 SLC27A6 SLC2A1 SLC2A10 SLC2A12 SLC2A3 SLC2A4 SLC2A5 SLC30A2 SLC30A3 SLC30A7 SLC30A9 SLC31A1 SLC33A2 SLC35A4 SLC35D1 SLC35D3 SLC35E1 SLC35F2 SLC35F3 SLC35G2 SLC35H1 SLC37A2 SLC38A1 SLC38A10
SLC38A11 SLC38A12 SLC38A9 SLC39A13 SLC39A6 SLC39A8 SLC39A9 SLC3A2 SLC41A2 SLC43A2 SLC44A3 SLC46A3 SLC47A1 SLC49A4 SLC4A11 SLC4A1AP SLC4A2 SLC4A3 SLC4A4 SLC51A SLC5A6 SLC60A1 SLC66A1LP SLC6A20 SLC6A3
SLC6A5 SLC6A7 SLC75A1 SLC7A10 SLC7A14 SLC7A2 SLC7A3 SLC7A5 SLC8B1 SLC9A2 SLC9A3 SLC9A8 SLC9B1 SLC9D1 SLCO2A1 SLCO4A1 SLEAR SLF1 SLFN11 SLFN13 SLFN5 SLIRP SLIT2 SLIT3 SLITRK2
SLU7 SLX4 SMAD2 SMAGP SMARCD3 SMC4 SMC5 SMIM12 SMIM15 SMIM19 SMIM20 SMIM26 SMIM43 SMIM45 SMOC2 SMOX SMPD4 SMTNL2 SMYD2 SMYD3 SMYD4 SMYD5 SNAI2 SNAI3 SNAP29
SNCG SNHG9 SNIP1 SNORA10 SNORA13 SNORA16A SNORA28 SNORA4 SNORA44 SNORA48 SNORA50C SNORA51 SNORA52 SNORA6 SNORA63 SNORA65 SNORA71D SNORA72 SNORA7B SNORA81 SNORA9 SNORD101 SNORD110 SNORD139 SNORD1B
SNORD32A SNORD36A SNORD36C SNORD38A SNORD45A SNORD48 SNORD58B SNORD65 SNORD72 SNORD73A SNORD83A SNORD87 SNORD88C SNRNP25 SNRNP40 SNRPD2 SNRPD3 SNRPF SNRPG SNTA1 SNTG2 SNURF SNX1 SNX14 SNX17
SNX29 SNX31 SOAT1 SOCS1 SOCS4 SON SORBS3 SORCS1 SOWAHD SOX18 SOX30 SP110 SP5 SPA17 SPACA9 SPAG17 SPAG5 SPAG5-AS1 SPAG7 SPAG8 SPATA24 SPATA32 SPATA33 SPATA42 SPATA6
SPC24 SPC25 SPCS1 SPCS2 SPDL1 SPDYA SPECC1 SPEF2 SPEG SPG7 SPIDR SPINK2 SPMIP4 SPOUT1 SPPL2B SPPL3 SPRY4 SPSB3 SPTBN4 SPTSSB SQOR SRBD1 SRCAP SRD5A1 SREK1
SREK1IP1 SRM SRP19 SRPK3 SRPRA SRSF11 SRSF9 SRXN1 SSPN SSR4 SST SSTR3 SSTR5 ST13 ST14 ST20-AS1 ST20-MTHFS ST3GAL4 ST6GAL1 ST6GALNAC2 ST6GALNAC5 ST7-AS1 ST7-OT4 ST8SIA3 STAMBPL1
STARD5 STARD9 STAT6 STBD1 STEAP2 STIL STK11IP STK25 STK3 STK32A STK33 STK36 STK40 STMN3 STOM STOML2 STOX2 STPG1 STPG2 STRADB STRIP2 STX10 STX11 STX12 STX17
STX18 STX8 STXBP4 STYK1 STYXL1 SUCLG2 SUDS3 SUGP2 SUGT1 SUGT1P3 SULF2 SULT1C4 SUMF1 SUOX SUPT3H SUPT4H1 SUPT7L SURF1 SURF2 SUSD3 SUSD4 SUV39H2 SV2C SVEP1 SVIL
SVIP SWI5 SYCE2 SYDE2 SYK SYMPK SYNC SYNDIG1L SYNE2 SYNE3 SYNE4 SYNPO SYNPR SYPL2 SYT2 SYTL2 TACC3 TACO1 TACR1 TACR3 TACSTD2 TADA3 TAF12 TAF1D TAF6L
TAF9 TAGAP TALDO1 TAMM41 TAPBPL TAS2R30 TATDN3 TAX1BP3 TBC1D1 TBC1D19 TBC1D2 TBC1D8 TBC1D8B TBC1D9B TBCCD1 TBCK TBK1 TBKBP1 TBP TBX2 TBX6 TBXA2R TCF12 TCF15 TCF24
TCIM TCN2 TCP11L2 TDRD10 TEAD2 TEAD3 TEAD4 TEC TECPR2 TEDC2 TEF TEKT1 TEKT3 TEN1 TEN1-CDK3 TENM2 TENT5A TENT5C TEPSIN TERT TESC TESK1 TESK2 TESMIN TEX22
TEX264 TF TFAP2A TFAP2E TFB1M TFCP2L1 TFPT TGDS TGFA TGFB1I1 TGFB3 TGFBR2 TGIF2-RAB5IF TGM2 THADA THAP12 THAP6 THAP8 THBD THBS2 THBS3 THEM6 THNSL1 THOC1 THOC5
THOC6 THOC7 THRB THSD7A THUMPD2 THUMPD3 THYN1 TIAM1 TIAM2 TICAM2 TICRR TIGAR TIGD2 TIGD5 TIMELESS TIMM10 TIMM13 TIMM17A TIMM8B TIMMDC1 TINAGL1 TIPE1 TIPIN TJP2 TLCD1
TLCD3A TLCD4-RWDD3 TLE4 TLE5 TLL1 TLL2 TLN1 TLR1 TLR2 TM2D1 TM2D2 TM4SF1 TM4SF5 TM9SF1 TMBIM1 TMC7 TMCO4 TMED1 TMED2 TMEFF2 TMEM116 TMEM117 TMEM120A TMEM120B TMEM123
TMEM126A TMEM126B TMEM127 TMEM129 TMEM132D TMEM132E TMEM138 TMEM143 TMEM144 TMEM147 TMEM14C TMEM150C TMEM151B TMEM154 TMEM168 TMEM171 TMEM175 TMEM176A TMEM178A TMEM198B TMEM200B TMEM208 TMEM209 TMEM215 TMEM216
TMEM219 TMEM220 TMEM222 TMEM229A TMEM234 TMEM243 TMEM244 TMEM25 TMEM250 TMEM255A TMEM255B TMEM258 TMEM26 TMEM266 TMEM268 TMEM37 TMEM39A TMEM40 TMEM43 TMEM45B TMEM50B TMEM52 TMEM53 TMEM54 TMEM59L
TMEM60 TMEM61 TMEM63A TMEM68 TMEM71 TMEM74B TMEM87A TMOD4 TMPPE TMPRSS2 TMPRSS5 TMTC2 TMUB2 TNC TNFAIP1 TNFAIP8 TNFRSF10C TNFRSF11A TNFRSF11B TNFRSF14 TNFRSF8 TNFSF12 TNFSF12-TNFSF13 TNFSF18 TNK1
TNRC6B TOB1 TOE1 TOMM34 TOMM40 TOMM70 TONSL TOP6BL TOPBP1 TOPORS TOR2A TOR3A TOX4 TP53 TP53TG1 TPBG TPD52L1 TPD52L2 TPH2 TPM2 TPP1 TPP2 TPPP TPPP3 TPR
TPX2 TRA2A TRABD TRABD2A TRADD TRAF2 TRAF3 TRAIP TRAK2 TRAPPC13 TRAPPC2 TRAPPC2B TRAPPC2L TRAPPC3 TRAPPC4 TRAPPC5 TRAPPC9 TRHDE TRHR TRIAP1 TRIM14 TRIM16 TRIM21 TRIM25 TRIM37
TRIM41 TRIM46 TRIM59 TRIM6-TRIM34 TRIM66 TRIM68 TRIP10 TRIP12 TRIQK TRIR TRMT10A TRMT10B TRMT13 TRMT6 TRNT1 TROAP TRPA1 TRPC4 TRPC5 TRPC6 TRPC7 TSACC TSC2 TSEN15 TSGA10
TSHZ2 TSLP TSPAN11 TSPAN15 TSPAN2 TSPAN33 TSPAN4 TSPAN9 TSPYL4 TSR1 TSR3 TSSK3 TST TTC16 TTC19 TTC22 TTC23 TTC23L TTC28 TTC28-AS1 TTC29 TTC34 TTC38 TTC4 TTC9
TTC9B TTF2 TTK TTLL3 TTLL5 TTLL6 TTLL9 TTPA TTPAL TUBA1B TUBA4A TUBA8 TUBB2A TUBB4B TUBGCP3 TUBGCP5 TUFM TUG1 TWIST1 TWIST2 TWNK TWSG1 TXLNG TXN2 TXNDC9
TXNL4B TXNRD1 TYK2 TYMS TYW3 UACA UBA6 UBALD1 UBE2B UBE2D3 UBE2D4 UBE2E2 UBE2E3 UBE2G1 UBE2S UBE2T UBE4B UBFD1 UBL4A UBL5 UBL7 UBLCP1 UBN1 UBQLN4 UBR3
UBR4 UBR7 UBXN8 UCKL1-AS1 UCN UCP2 UEVLD UFD1 UFL1 UFSP1 UGGT2 ULBP1 ULK4 UNC5B UNC79 UPK3A UQCC3 UQCR10 UQCRC2 UQCRH UQCRQ URB1 URGCP URM1 UROD
UROS USE1 USO1 USP2 USP25 USP36 USP37 USP4 USP43 USP48 USP5 USP53 USPL1 UTF1 UTP15 UTP25 UVSSA VAMP1 VAMP4 VAV3 VAX2 VDAC1 VGLL2 VIPAS39 VMA21
VPS13B VPS13C VPS18 VPS28 VPS33A VPS37C VPS45 VPS53 VRK3 VSIG10 VSIR VSTM2B VSTM4 VSTM5 VTI1A VWA2 VWA3B VWA5A VWA5B2 VXN WARS1 WARS2 WASF2 WBP2NL WDHD1
WDPCP WDR18 WDR25 WDR27 WDR31 WDR4 WDR45 WDR45B WDR55 WDR62 WDR7 WDR74 WDR76 WDR81 WDR83 WDR86 WDR90 WFDC1 WIF1 WNT10B WNT3 WNT5A WNT6 WNT9A WNT9B
WRAP73 WSCD1 WT1 WT1-AS WWTR1-AS1 XAB2 XKR8 XPNPEP3 XPO5 XRCC1 XRCC2 XRCC6 XRN2 XRRA1 XYLT1 XYLT2 YARS1 YIPF1 YIPF3 YIPF6 YIPF7 YME1L1 YPEL3 YTHDF2 YWHAZ
ZAR1 ZBED11 ZBED3 ZBTB16 ZBTB21 ZBTB26 ZBTB37 ZBTB39 ZBTB49 ZBTB8B ZC3H10 ZC3H12A ZC3HAV1L ZCCHC9 ZDHHC12 ZDHHC22 ZDHHC24 ZDHHC4 ZDHHC6 ZFAND2B ZFAND4 ZFAND6 ZFAS1 ZFP28 ZFP3
ZFP30 ZFP36 ZFP41 ZFP64 ZFPL1 ZFYVE19 ZFYVE27 ZGRF1 ZHX1-C8orf76 ZIC2 ZIC3 ZKSCAN1 ZKSCAN2 ZMAT2 ZMAT5 ZMYM3 ZMYND10 ZMYND11 ZMYND12 ZMYND15 ZMYND19 ZNF10 ZNF106 ZNF132 ZNF133
ZNF135 ZNF141 ZNF143 ZNF165 ZNF169 ZNF202 ZNF211 ZNF213 ZNF219 ZNF225 ZNF226 ZNF229 ZNF230 ZNF232 ZNF234 ZNF235 ZNF236 ZNF24 ZNF251 ZNF260 ZNF263 ZNF28 ZNF300 ZNF300P1 ZNF302
ZNF32 ZNF321P ZNF331 ZNF34 ZNF343 ZNF345 ZNF35 ZNF391 ZNF396 ZNF398 ZNF408 ZNF420 ZNF425 ZNF43 ZNF432 ZNF433 ZNF436 ZNF436-AS1 ZNF438 ZNF440 ZNF446 ZNF470 ZNF473 ZNF473CR ZNF485
ZNF488 ZNF490 ZNF491 ZNF492 ZNF501 ZNF502 ZNF503-AS1 ZNF510 ZNF511 ZNF513 ZNF525 ZNF527 ZNF528 ZNF529 ZNF536 ZNF540 ZNF543 ZNF544 ZNF546 ZNF547 ZNF561 ZNF563 ZNF566 ZNF569 ZNF572
ZNF573 ZNF575 ZNF580 ZNF583 ZNF584 ZNF587 ZNF594 ZNF596 ZNF597 ZNF600 ZNF605 ZNF611 ZNF613 ZNF615 ZNF619 ZNF620 ZNF622 ZNF626 ZNF630 ZNF641 ZNF653 ZNF667 ZNF677 ZNF692 ZNF700
ZNF701 ZNF702P ZNF706 ZNF726 ZNF76 ZNF761 ZNF763 ZNF765 ZNF77 ZNF774 ZNF778 ZNF780A ZNF786 ZNF790 ZNF791 ZNF793 ZNF800 ZNF804A ZNF804B ZNF808 ZNF81 ZNF815P ZNF816 ZNF816-ZNF321P ZNF823
ZNF83 ZNF831 ZNF833P ZNF835 ZNF837 ZNF845 ZNF846 ZNF850 ZNF883 ZNF890P ZNFX1 ZNHIT1 ZP3 ZPR1 ZRANB2 ZRSR2 ZSCAN1 ZSCAN22 ZSCAN29 ZSCAN31 ZSWIM2 ZSWIM3 ZSWIM7 ZW10 ZWILCH
ZWINT ZZZ3
